mRNA cleavage involved in mRNA processing (GO:0098787)
Saccharomyces cerevisiae, YeastEnrichr library GO Biological Process 2018

Set type: genes annotated to a Gene Ontology biological process

Genes (17):
- CFT1 (cleavage/polyadenylation factor CFT1)
- CFT2 (cleavage polyadenylation factor subunit CFT2)
- CLP1 (cleavage polyadenylation factor subunit CLP1)
- FIP1 (cleavage polyadenylation factor subunit FIP1)
- HRP1 (Hrp1p)
- IPA1 (putative polyadenylation protein)
- MPE1 (cleavage polyadenylation factor subunit MPE1)
- PCF11 (Pcf11p)
- PFS2 (cleavage polyadenylation factor subunit PFS2)
- PTA1 (RNA-processing protein PTA1)
- PTI1 (cleavage polyadenylation factor subunit PTI1)
- RNA14 (cleavage polyadenylation factor subunit RNA14)
- RNA15 (Rna15p)
- SEN2 (tRNA splicing endonuclease subunit SEN2)
- SSU72 (RNA polymerase II subunit A C-terminal domain phosphatase)
- YSH1 (cleavage polyadenylation factor subunit YSH1)
- YTH1 (cleavage polyadenylation factor RNA-binding subunit YTH1)
